Gene list: exopeptidase activity
Species: Homo sapiens
Database: Harmonizome dataset GO Molecular Function Annotations 2023
Description: Catalysis of the hydrolysis of a peptide bond not more than three residues from the N- or C-terminus of a polypeptide chain, in a reaction that requires a free N-terminal amino group, C-terminal carboxyl group or both. (Gene Ontology, GO_0008238)
Link: http://amigo.geneontology.org/amigo/term/GO:0008238
Set type: molecular function
Association: gene-molecular function associations from curated gene annotations
Measurement: association by literature curation

Genes (53):
ACE ACE2 ANPEP BLMH CEL CNDP1 CNDP2 CPA2 CPB1 CPE CPM CTSA CTSH CTSZ CXCR4 DPEP1 DPEP2 DPEP3 DPP10 DPP3 DPP4 DPP6 DPP7 DPP8 DPP9
ENPEP ERAP1 ERAP2 FOLH1 GGH JMJD7 KDM8 LNPEP LTA4H METAP1 METAP1D METAP2 MME NAALAD2 NAALADL1 NPEPPS NUDT16 PM20D2 PRCP PRSS16 RCE1 RNPEP TPP2 TRHDE XPNPEP1
XPNPEP2 XPNPEP3 ZMPSTE24
